# Highly expressed in Eye ciliated epithelial cell

Organism: Rattus norvegicus
Source: miEAA, Cellular miRNAome Highly expressed mature

microRNAs (12):
rno-let-7i-5p, rno-miR-127-3p, rno-let-7f-5p, rno-miR-22-3p, rno-miR-222-3p, rno-miR-99b-5p, rno-miR-92a-3p, rno-miR-100-5p, rno-let-7c-5p, rno-miR-191a-5p, rno-miR-21-5p, rno-miR-30a-5p
